Organism: Rattus norvegicus
Source: Gene Ontology annotations
Aspect: molecular function
Evidence codes: ISO sequence orthology

Genes annotated directly (1):
- Pum2 (pumilio RNA-binding family member 2): enables, ISO

GO term: pumilio-response element binding
Binding to a region of RNA containing a Pumilio-response element element. The consensus sequence for the element is UGUAAAUA.
Identifier: GO:0062104
Synonyms: PRE binding
Parent terms: is a RNA binding
